Organism: Homo sapiens
Source: Harmonizome dataset ENCODE Transcription Factor Binding Site Profiles
Set type: transcription factor binding site profile
Association: gene-transcription factor binding site profile associations by binding of transcription factor near transcription start site of gene in cell line
Measurement: transcription factor DNA-binding by ChIP-seq

Genes (218):
MUCL3, PTPN21, SRRM3, SKA2, TRIP6, CITED2, MIR3936HG, SERPINB8, SCARNA27, AFAP1, EIF1AD, E2F6, H2AC21, SRI, LOC100505658, WDR81, SGK3, ANXA9, TMPRSS13, STX10, ADARB1, TK1, SEMA3B, LINC00273, SSR3,
RPS3A, BNC1, SIGLEC5, MIR4521, TFF1, MACC1, FEM1A, MIR663A, PPP6R3, NEMF, EPS8L2, TRIQK, DKFZP434J0226, ZBED5, LRP6, GREB1, ITGB1, WDR74, DDX5, CCDC148, CHST15, BCAM, AP4M1, H2AC20, PIWIL3,
SLC37A3, UNC13D, TRIM41, TEAD4, DPP9, COLEC12, PPP1R13L, NR4A3, DOK7, BCL9L, POLR3E, RHBDF1, HES1, UEVLD, VTRNA1-2, LINC00111, MIR4492, MISP, RARG, NDUFS7, BATF, AFMID, DYNC2I2, LOC100130264, AMOTL2,
ITGB2, IRF2BP2, CCN1, SMARCC2, SSR4P1, OVOL2, MYL12B, ZMYND11, PLEKHG2, MIR3687-1, DCAF4, RBM17, AJUBA, THOC6, ZG16, SNORA11B, MYNN, ETFA, PDZK1, ESRP2, RMRP, RNF207, BAGE, SH2D3A, BANF1,
HDAC7, EHD1, CLK1, FKBP9, KCTD11, ZFPM1, MIR22, MRPL1, HCFC1R1, LINC01465, H2BC21, SORL1, CCDC107, MIR22HG, EIF4G2, SERPINA3, SLC22A5, MALAT1, MIR4429, KLF10, ATAD2, TRA2B, EPC1, ZC3H6, KNTC1,
RPPH1, VTRNA1-3, RSRC2, BAGE2, ALOXE3, BAGE4, ANKRD1, HSPA6, PTPN14, FBXL18, SYDE2, DAPK3, GSTP1, DSCAM-AS1, MIR663B, TRIM7, LAMB2, METTL26, KRTAP3-1, POLG, LINC00324, CCN2, MIR4698, ANG, LOC647323,
TNFRSF12A, KCNK6, FREM2, LSM14A, BAGE3, GSTA4, MIRLET7I, RBL2, RNF223, KMT2E, CDS1, PRSS22, MIR554, SALL4, KNL1, H4C8, LMCD1, LATS2, GINS1, C18orf63, AGBL5, TPD52L1, PLEKHH3, BAGE5, LINC00862,
CST6, MIR4472-2, CEP95, LOC100128361, IER2, PKP4, RNASE4, MYL12A, CRNDE, HCG11, HMGN4, PRR11, TEAD1, SHF, YWHAE, KRT19, POC1A, GUCA2A, HES7, WTIP, LOC643770, MIR3648-1, VGLL4, TIA1, SEMA3C,
PARP2, MCM7, INF2, ERLN, MIR4638, CLTB, MYO1H, TMEM200B, WWC2-AS2, WWC2, SMARCD2, CEP170B, FANCC, C1QTNF6, SLC45A4, POLR1G, GLIPR1L1, KLHL5

Set: TEAD4_MCF-7_hg19_1
